Relations of Homo sapiens FCGR1A in curated interaction databases, through Pathway Commons

FCGR1A interacts with ACAD8 (IntAct/BioGRID) [PMID 28514442, 33961781]; ADIPOQ (IntAct/BioGRID) [PMID 32296183]; APCS (BioGRID/HPRD) [PMID 11359830]; ASGR1 (IntAct/BioGRID) [PMID 32296183]; BIK (IntAct/BioGRID) [PMID 32296183]; BMP10 (IntAct/BioGRID) [PMID 32296183]; CBL (IntAct) [PMID 9716598]; CD163 (IntAct/BioGRID) [PMID 32296183]; CDC42BPA (IntAct/BioGRID) [PMID 28514442, 33961781]; CELSR2 (BioGRID) [PMID 33961781]; CLDN19 (IntAct/BioGRID) [PMID 32296183]; CLEC7A (IntAct/BioGRID) [PMID 32296183]; CLIC6 (IntAct) [PMID 35914814]; CRKL (BioGRID/HPRD) [PMID 9820532]; CRP (HPRD) [PMID 12471137]; DCPS (BioGRID) [PMID 29478914]; EPB41L2 (IntAct) [PMID 22003208]; FAM3C (IntAct/BioGRID) [PMID 32296183]; FCAR (BioGRID/HPRD) [PMID 8530370, 16517729]; FCER1G (IntAct) [PMID 29143175]; FCGR3A (IntAct/BioGRID) [PMID 25241761]; FGD5 (BioGRID) [PMID 33762435]; FRAS1 (IntAct/BioGRID) [PMID 28514442]; FREM2 (IntAct/BioGRID) [PMID 28514442, 33961781]; HBA1 (IntAct/BioGRID) [PMID 28514442, 33961781].
FCGR1A interacts with HBA2 (IntAct/BioGRID) [PMID 28514442, 33961781]; HCK (BioGRID/HPRD) [PMID 8064233]; HRG (HPRD) [PMID 10421785]; IGHG1 (IntAct) [PMID 25925696]; IMPDH2 (BioGRID) [PMID 33961781]; ITIH2 (IntAct/BioGRID) [PMID 28514442, 33961781]; ITM2A (IntAct/BioGRID) [PMID 32296183]; JAGN1 (IntAct/BioGRID) [PMID 32296183]; LAT (BioGRID/HPRD) [PMID 10781611]; LCP2 (IntAct) [PMID 9716598]; LHFPL5 (IntAct/BioGRID) [PMID 32296183]; MALL (IntAct/BioGRID) [PMID 32296183]; NINJ1 (IntAct/BioGRID) [PMID 32296183]; NRSN1 (IntAct/BioGRID) [PMID 32296183]; PCDH1 (BioGRID) [PMID 33961781]; PCDH12 (IntAct/BioGRID) [PMID 28514442, 33961781]; PCDH17 (IntAct/BioGRID) [PMID 28514442, 33961781]; PCDH20 (IntAct/BioGRID) [PMID 28514442]; PCDH7 (IntAct/BioGRID) [PMID 28514442, 33961781]; RPRM (IntAct/BioGRID) [PMID 32296183]; SHC1 (IntAct) [PMID 9716598]; SNTB2 (IntAct/BioGRID) [PMID 28514442]; SYK (IntAct/BioGRID) [PMID 25241761]; TNFSF9 (BioGRID) [PMID 33961781]; TNMD (IntAct/BioGRID) [PMID 32296183].
FCGR1A interacts with TSPO2 (IntAct/BioGRID) [PMID 32296183]; ULBP3 (IntAct/BioGRID) [PMID 28514442]; UPK2 (IntAct/BioGRID) [PMID 32296183]; VSTM1 (IntAct/BioGRID) [PMID 32296183]; VTI1B (IntAct/BioGRID) [PMID 32296183].
FCGR1A is in a complex with LAT (CORUM) [PMID 10469124]; LYN (CORUM) [PMID 10469124]; PLCG2 (CORUM) [PMID 10469124]; SYK (CORUM) [PMID 10469124].